Organism: Mus musculus
Source: Gene Ontology annotations
Aspect: biological process
Evidence codes: IMP mutant phenotype

Genes annotated directly (1):
- Rsph4a (radial spoke head 4 homolog A (Chlamydomonas)): acts upstream of or within, IMP (occurs in respiratory tract multiciliated cell; occurs in respiratory tract epithelium) PMID:26506310; IMP (occurs in oviduct; occurs in ciliated columnar oviduct epithelium) PMID:32203505; IMP (occurs in ependymal cell; occurs in brain ventricle) PMID:32203505; IMP (occurs in respiratory tract multiciliated cell; occurs in respiratory tract epithelium) PMID:32203505

GO term: maintenance of ciliary planar beating movement pattern
Any process involved in maintaining the planar beating pattern of ciliary movement pattern. Connection between the outer doublets and the central pair via the radial spokes constrains ciliary movement to the planar beating pattern. Cilia that lack this connection, such as those in the embryonic node or Kupfer's vesicle, display radial movement.
Identifier: GO:0120221
Parent terms: is a regulation of cilium movement
